Small Kidney (MP:0002989)
Mus musculus, Enrichr library KOMP2 Mouse Phenotypes 2022

Set type: genes associated with a phenotype
Resource: https://www.mousephenotype.org/

Genes (183):
Abhd17c, Adamts1, Adamts6, Adarb2, Adnp2, Aff4, Ambn, Amtn, Anxa1, Apcdd1, Asic2, Atl3, B3galt2, Babam1, Baz2a, Bcar3, Bex3, Bicc1, Bst2, C1qtnf1, Cacna1c, Cacna2d2, Cand1, Cartpt, Casp2,
Ccno, Cdca7l, Cep55, Cfd, Chmp2b, Chordc1, Chrna2, Chrnd, Chst2, Clca2, Clcnkb, Cnr2, Crlf2, Crmp1, Cthrc1, Cx3cr1, Cxadr, Cysltr1, Cysltr2, Dhcr7, Dhx8, Disc1, Dnmbp, Dpy19l1, Duox2,
Dusp8, Dync1li1, Eef1d, Eng, Eppin, Esrp1, Extl3, Fah, Fancd2, Fer, Fgf20, Fsd2, G2e3, Galnt13, Garem1, Gng13, Gnpda1, Gnptab, Gnptg, Gp2, Gpc2, Grik3, Helq, Hhipl1, Hnf4g,
Hoxa4, Hs3st5, Iglon5, Il17a, Il17rc, Il36rn, Il9, Il9r, Ing4, Irf3, Kcnt1, Kdm1a, Kdm3a, Kif13a, Kiss1r, Kpna2, Lamp1, Lmod3, Lmtk2, Lox, Luc7l, Maf, Map3k9, Mc3r, Mei4,
Mgst2, Mid1, Mmachc, Mmp2, Msi2, Myom3, Naa10, Nav1, Nav2, Ncf1, Ncoa2, Nell1, Neurl4, Nexmif, Nkapd1, Nog, Nol3, Nos3, Nt5e, Odf2l, Id3, Padi4, Parp4, Pcnt, Pdcd6ip,
Pebp1, Phkg1, Pi16, Pign, Pkdcc, Pllp, Plxnc1, Pof1b, Ppia, Ppil1, Ppl, Ppm1n, Ptgis, Ptp4a1, Ptpn14, Pttg1, Rac1, Rfk, Rnase11, Ror1, S100a3, Sack1b, Serping1, Six1, Slc29a3,
Slc3a1, Slc9b1, Sowaha, Sox14, Sphk1, Spred3, Spz1, Sra1, Ssr1, Stag1, Stat4, Stim1, Stx11, Syce2, Tceal1, Tgds, Thbs2, Thop1, Tle4, Tmem145, Tmem163, Tnfaip8l1, Tnfsf8, Trappc1, Trh,
Trim61, Tspan32, Uggt1, Upf3b, Vstm2a, Wdfy3, Wdr62, Wipi1
